Relations of Homo sapiens SMARCB1 in curated interaction databases, through Pathway Commons

SMARCB1 interacts with ABCF2 (IntAct) [PMID 30108113]; ABI2 (IntAct/BioGRID) [PMID 27229929]; ACTA1 (BioGRID/HPRD) [PMID 11780067, 16568092]; ACTB (BioGRID/HPRD) [PMID 11078522, 35271311, 35831314]; ACTC1 (IntAct/BioGRID) [PMID 24981860, 30890647]; ACTG1 (BioGRID) [PMID 35271311, 35831314]; ACTL6A (IntAct/BioGRID/HPRD) [PMID 8895581, 11078522, 11734557, 11780067, 12665591, 12837248 and 8 more]; ACTL6B (BioGRID) [PMID 33961781]; AIMP1 (IntAct) [PMID 30108113]; AKT1 (BioGRID) [PMID 16568092]; AMY1A (IntAct/BioGRID) [PMID 24981860]; AMY1B (IntAct/BioGRID) [PMID 24981860]; AMY1C (IntAct/BioGRID) [PMID 24981860]; APP (BioGRID) [PMID 21832049]; AR (IntAct/BioGRID) [PMID 28611094, 33640491, 34585037, 35785414]; ARC (HPRD) [PMID 11780067]; ARHGDIA (IntAct) [PMID 30108113]; ARHGEF12 (BioGRID) [PMID 33961781]; ARID1A (IntAct/DIP/BioGRID/HPRD) [PMID 8895581, 11734557, 12665591, 12837248, 19650111, 22140357 and 11 more]; ARID1B (IntAct/BioGRID) [PMID 11734557, 22939629, 24981860, 26344197, 30108113, 31759698 and 4 more]; ARID2 (IntAct/DIP/BioGRID/HPRD) [PMID 15985610, 22140357, 24981860, 30108113, 31759698, 33961781 and 2 more]; ARID4B (BioGRID) [PMID 35831314]; ARL11 (IntAct/BioGRID) [PMID 27229929]; ASCL1 (IntAct) [PMID 36931659]; ASF1A (BioGRID) [PMID 23602572].
SMARCB1 interacts with ATF1 (BioGRID) [PMID 30962207]; ATF4 (IntAct) [PMID 20111005]; ATM (BioGRID) [PMID 19805520]; ATP5F1A (IntAct/BioGRID) [PMID 27229929]; ATP5F1C (IntAct) [PMID 30108113]; ATP5F1D (IntAct) [PMID 30108113]; ATP6V0D1 (IntAct/BioGRID) [PMID 34591612]; BARD1 (BioGRID) [PMID 27591253]; BAZ1B (BioGRID/HPRD) [PMID 12837248, 35831314]; BCL2L11 (BioGRID) [PMID 15096481]; BCL7A (IntAct/BioGRID) [PMID 24981860, 26344197, 28514442, 30108113, 31759698, 33961781]; BCL7B (IntAct/BioGRID) [PMID 24981860, 26344197, 30108113, 31759698, 33961781]; BCL7C (IntAct/BioGRID) [PMID 18809673, 24981860, 26344197, 28514442, 30108113, 31759698 and 1 more]; BHLHE40 (IntAct/BioGRID) [PMID 27229929]; BICRA (BioGRID) [PMID 24981860, 29374058]; BLZF1 (IntAct/BioGRID) [PMID 27229929]; BOLA2 (IntAct) [PMID 30108113]; BOLA2B (IntAct) [PMID 30108113]; BRCA1 (BioGRID) [PMID 10943845, 27591253]; BRD2 (BioGRID) [PMID 30554943]; BRD3 (BioGRID) [PMID 30554943]; BRD4 (BioGRID) [PMID 30554943, 32416067]; BRD7 (IntAct/BioGRID) [PMID 24981860, 30108113, 30940648, 31759698, 33961781, 34591612]; BRD9 (IntAct/BioGRID) [PMID 24981860, 31759698]; BRDT (BioGRID) [PMID 30554943].
SMARCB1 interacts with C1orf131 (BioGRID) [PMID 26472760]; CABIN1 (BioGRID) [PMID 23602572]; CAD (IntAct) [PMID 30108113]; CALCOCO2 (BioGRID) [PMID 33545068]; CALM1 (IntAct/DIP) [PMID 19164553, 30108113]; CALM2 (IntAct/DIP) [PMID 19164553, 30108113]; CALM3 (IntAct/DIP) [PMID 19164553, 30108113]; CALR (IntAct/BioGRID) [PMID 21900206, 30108113]; CALU (IntAct) [PMID 30108113]; CAMK2D (BioGRID) [PMID 27229929]; CAND1 (IntAct/BioGRID) [PMID 21145461]; CARM1 (BioGRID) [PMID 14729568, 35831314]; CBX1 (IntAct) [PMID 30108113]; CCDC120 (IntAct/BioGRID) [PMID 27229929]; CCDC33 (IntAct/BioGRID) [PMID 27229929]; CCDC86 (IntAct) [PMID 30108113]; CCL21 (IntAct/BioGRID) [PMID 30021884]; CCNC (HPRD) [PMID 9710619]; CCNE1 (BioGRID) [PMID 9891079]; CCNF (BioGRID) [PMID 33729478]; CCNH (BioGRID) [PMID 35831314]; CCP110 (IntAct) [PMID 30108113]; CD69 (IntAct/BioGRID) [PMID 27229929]; CDC23 (IntAct/BioGRID) [PMID 27229929]; CDC5L (IntAct) [PMID 20467437].
SMARCB1 interacts with CDK8 (BioGRID/HPRD) [PMID 9710619]; CDX2 (BioGRID) [PMID 19371634]; CDYL (BioGRID) [PMID 19061646]; CEBPB (BioGRID/HPRD) [PMID 10619021, 22242598]; CHAF1A (BioGRID/HPRD) [PMID 12837248, 35831314]; CHCHD4 (IntAct) [PMID 30108113]; CHD3 (BioGRID) [PMID 28977666, 35831314]; CHD4 (BioGRID) [PMID 35831314]; CHD7 (IntAct/DIP) [PMID 20130577]; CHD8 (IntAct) [PMID 25894978]; CHFR (BioGRID) [PMID 22285184]; CHMP4A (BioGRID) [PMID 26344197]; CLTA (IntAct) [PMID 30108113]; CNBP (IntAct) [PMID 30108113]; CNOT3 (IntAct) [PMID 30108113]; CNP (IntAct/BioGRID) [PMID 30108113, 34591612]; COPS5 (IntAct/BioGRID) [PMID 21145461]; CORO2A (IntAct/BioGRID) [PMID 34591612]; CPSF2 (BioGRID) [PMID 35831314]; CPSF6 (BioGRID) [PMID 26344197]; CREBBP (BioGRID) [PMID 9710619, 35831314]; CUL3 (IntAct/BioGRID) [PMID 21145461]; CXCL11 (IntAct/BioGRID) [PMID 27229929]; CYB5D2 (IntAct/BioGRID) [PMID 27229929]; DDIT3 (BioGRID) [PMID 30962207].
SMARCB1 interacts with DDX19A (IntAct) [PMID 30108113]; DEK (BioGRID) [PMID 35831314]; DEPTOR (BioGRID) [PMID 35216969]; DLST (IntAct/BioGRID) [PMID 29128334]; DMWD (IntAct) [PMID 32814053]; DNAJA3 (IntAct/BioGRID) [PMID 27229929]; DNM2 (IntAct/BioGRID) [PMID 32814053, 35271311]; DOT1L (BioGRID) [PMID 35850772]; DPF1 (IntAct/BioGRID) [PMID 22939629, 24981860, 30108113, 31759698, 33961781]; DPF2 (IntAct/BioGRID) [PMID 20460684, 24981860, 26186194, 26344197, 28514442, 28533407 and 6 more]; DPF3 (IntAct/BioGRID) [PMID 18765789, 22334708, 24981860, 26186194, 26344197, 28514442 and 4 more]; DPH6 (IntAct/BioGRID) [PMID 27229929]; DRAP1 (BioGRID) [PMID 35831314]; DUT (IntAct) [PMID 30108113]; E2F4 (BioGRID) [PMID 35253629]; EDF1 (IntAct) [PMID 30108113]; EFTUD2 (BioGRID) [PMID 35831314]; EIF2S1 (IntAct) [PMID 30108113]; EIF2S2 (IntAct) [PMID 30108113]; EIF4A3 (BioGRID) [PMID 22939629]; EMD (BioGRID) [PMID 17620012]; EMSY (IntAct) [PMID 30108113]; EP300 (BioGRID) [PMID 35831314]; EPAS1 (BioGRID) [PMID 23275444]; EPPK1 (IntAct) [PMID 30108113].
SMARCB1 interacts with EPRS1 (IntAct) [PMID 30108113]; ERCC3 (BioGRID) [PMID 35831314]; ERG (IntAct/BioGRID) [PMID 35140242]; ESD (IntAct) [PMID 30108113]; ESR2 (BioGRID) [PMID 29509190]; ETS1 (IntAct/BioGRID) [PMID 35140242]; ETS2 (HPRD) [PMID 12637547]; EZH2 (BioGRID) [PMID 27634302, 35210568]; FAM186A (IntAct) [PMID 30108113]; FAM90A1 (IntAct/BioGRID) [PMID 32296183]; FAM9B (IntAct/BioGRID) [PMID 27229929, 32296183]; FAS (BioGRID) [PMID 34917906]; FGFR3 (IntAct) [PMID 32814053]; FLI1 (BioGRID) [PMID 30962207]; FLII (BioGRID) [PMID 35831314]; FMO2 (BioGRID) [PMID 22242598]; FMR1 (IntAct) [PMID 30108113]; FNBP1 (BioGRID) [PMID 35831314]; FOS (IntAct/BioGRID) [PMID 35140242]; FOXN1 (IntAct/BioGRID) [PMID 25609649]; FUBP3 (IntAct) [PMID 30108113]; FUS (BioGRID) [PMID 30962207]; FXR2 (IntAct) [PMID 30108113]; GABARAP (IntAct) [PMID 20562859]; GABARAPL2 (IntAct) [PMID 20562859].
SMARCB1 interacts with GADD45G (IntAct/BioGRID) [PMID 21900206]; GARS1 (IntAct) [PMID 30108113]; GATA1 (IntAct/BioGRID) [PMID 11018012, 35140242]; GATA2 (IntAct/BioGRID) [PMID 35140242]; GATA3 (IntAct/BioGRID) [PMID 35140242]; GATA4 (BioGRID) [PMID 35182466]; GATAD2B (BioGRID) [PMID 35831314]; GFAP (IntAct/BioGRID) [PMID 27229929, 32814053]; GLE1 (IntAct) [PMID 32814053]; GOLGA2 (IntAct/BioGRID) [PMID 27229929]; GORASP2 (IntAct/BioGRID) [PMID 34591612]; GOT2 (IntAct) [PMID 30108113]; GPI (IntAct) [PMID 30108113]; GRN (IntAct) [PMID 30108113]; GSN (IntAct) [PMID 32814053]; GSR (IntAct) [PMID 30108113]; GTF2A1 (HPRD) [PMID 11780067]; GTF2B (HPRD) [PMID 11780067]; GTF2E1 (BioGRID/HPRD) [PMID 11780067, 35831314]; GTF2E2 (HPRD) [PMID 11780067]; GTF2F1 (BioGRID/HPRD) [PMID 11780067, 35831314]; GTF2H4 (HPRD) [PMID 11780067]; H1-0 (BioGRID) [PMID 35271311]; H1-10 (IntAct) [PMID 30108113]; H2AC18 (IntAct) [PMID 31759698].
SMARCB1 interacts with H2AC19 (IntAct) [PMID 31759698]; H2AC4 (BioGRID) [PMID 27248496]; H2AC8 (BioGRID) [PMID 27248496]; H2AX (BioGRID) [PMID 28242625]; H2AZ1 (BioGRID) [PMID 28242625, 35271311]; H2BC12 (IntAct) [PMID 31759698]; H2BC21 (BioGRID) [PMID 35271311]; H2BC3 (IntAct/BioGRID) [PMID 27248496, 31759698]; H3-3A (BioGRID) [PMID 36089195]; H3-3B (BioGRID) [PMID 36089195]; H3C1 (IntAct/BioGRID) [PMID 31759698, 36089195]; H3C10 (IntAct/BioGRID) [PMID 31759698, 36089195]; H3C11 (IntAct/BioGRID) [PMID 31759698, 36089195]; H3C12 (IntAct/BioGRID) [PMID 31759698, 36089195]; H3C2 (IntAct/BioGRID) [PMID 31759698, 36089195]; H3C3 (IntAct/BioGRID) [PMID 31759698, 36089195]; H3C4 (IntAct/BioGRID) [PMID 31759698, 36089195]; H3C6 (IntAct/BioGRID) [PMID 31759698, 36089195]; H3C7 (IntAct/BioGRID) [PMID 31759698, 36089195]; H3C8 (IntAct/BioGRID) [PMID 31759698, 36089195]; H4C1 (IntAct/BioGRID) [PMID 27248496, 30804502, 31759698]; H4C11 (IntAct/BioGRID) [PMID 27248496, 30804502, 31759698]; H4C12 (IntAct/BioGRID) [PMID 27248496, 30804502, 31759698]; H4C13 (IntAct/BioGRID) [PMID 27248496, 30804502, 31759698]; H4C14 (IntAct/BioGRID) [PMID 27248496, 30804502, 31759698].
SMARCB1 interacts with H4C15 (IntAct/BioGRID) [PMID 27248496, 30804502, 31759698]; H4C16 (IntAct/BioGRID) [PMID 27248496, 30804502, 31759698]; H4C2 (IntAct/BioGRID) [PMID 27248496, 30804502, 31759698]; H4C3 (IntAct/BioGRID) [PMID 27248496, 30804502, 31759698]; H4C4 (IntAct/BioGRID) [PMID 27248496, 30804502, 31759698]; H4C5 (IntAct/BioGRID) [PMID 27248496, 30804502, 31759698]; H4C6 (IntAct/BioGRID) [PMID 27248496, 30804502, 31759698]; H4C8 (IntAct/BioGRID) [PMID 27248496, 30804502, 31759698]; H4C9 (IntAct/BioGRID) [PMID 27248496, 30804502, 31759698]; HACL1 (IntAct) [PMID 27229929]; HDAC1 (BioGRID) [PMID 11238380, 35831314]; HDAC2 (BioGRID/HPRD) [PMID 11238380, 15696166, 22939629, 35271311, 35831314]; HDAC3 (HPRD) [PMID 11013263]; HDAC4 (IntAct) [PMID 16219292]; HDGF (IntAct) [PMID 30108113]; HDLBP (BioGRID) [PMID 36244648]; HGS (IntAct/BioGRID) [PMID 32296183]; HIRA (BioGRID) [PMID 23602572]; HMGA1 (BioGRID) [PMID 35271311]; HMGB2 (IntAct) [PMID 30108113]; HMGN1 (IntAct) [PMID 30108113]; HMGN2 (IntAct) [PMID 30108113]; HMGN4 (IntAct) [PMID 30108113]; HNRNPA3 (IntAct) [PMID 30108113]; HNRNPC (BioGRID) [PMID 35831314].
SMARCB1 interacts with HNRNPD (BioGRID) [PMID 26318153]; HNRNPK (BioGRID) [PMID 34133714]; HNRNPM (IntAct/BioGRID) [PMID 27229929]; HNRNPUL2 (IntAct) [PMID 30108113]; HOMEZ (IntAct/BioGRID) [PMID 27229929]; HOOK2 (IntAct/BioGRID) [PMID 27229929]; HRAS (IntAct) [PMID 32814053]; HSF1 (BioGRID) [PMID 11486022]; HSF2BP (IntAct/BioGRID) [PMID 32296183]; HSFY1 (IntAct/BioGRID) [PMID 27229929]; HSFY2 (IntAct/BioGRID) [PMID 27229929]; HSP90B1 (IntAct) [PMID 30108113]; HSPA1A (IntAct) [PMID 30108113]; HSPA1B (IntAct) [PMID 30108113]; HTT (IntAct) [PMID 32814053]; HUWE1 (IntAct) [PMID 30108113]; HYOU1 (IntAct) [PMID 30108113]; IHO1 (IntAct/BioGRID) [PMID 27229929]; IKZF3 (IntAct/BioGRID) [PMID 27229929]; IL16 (IntAct/BioGRID) [PMID 32296183]; IMMT (IntAct) [PMID 30108113]; ING1 (BioGRID) [PMID 11784859, 35831314]; ING2 (BioGRID) [PMID 16387653]; JPH3 (IntAct) [PMID 32814053]; JUN (IntAct/BioGRID) [PMID 25609649].
SMARCB1 interacts with KARS1 (IntAct) [PMID 30108113]; KAT2B (BioGRID) [PMID 9710619]; KCTD9 (IntAct/BioGRID) [PMID 27229929]; KDM1A (BioGRID) [PMID 35831314]; KHDRBS1 (IntAct) [PMID 30108113]; KIF20A (BioGRID) [PMID 31586073]; KIF22 (BioGRID) [PMID 33961781]; KIF2A (IntAct) [PMID 30108113]; KIFBP (IntAct) [PMID 30108113]; KLC3 (IntAct/BioGRID) [PMID 27229929]; KLF1 (BioGRID/HPRD) [PMID 11018012, 11259590]; KMT2A (BioGRID) [PMID 10490642, 12453419]; KMT2B (BioGRID) [PMID 19221051]; KMT2C (BioGRID) [PMID 19221051]; KPNA2 (BioGRID) [PMID 33961781, 35271311]; KPNA4 (BioGRID) [PMID 35271311]; KPNA6 (IntAct/BioGRID) [PMID 27229929]; KPNB1 (BioGRID) [PMID 35271311]; KRT15 (IntAct/BioGRID) [PMID 27229929]; KRT19 (IntAct/BioGRID) [PMID 27229929]; KRT6A (IntAct/BioGRID) [PMID 27229929]; KRT6B (IntAct/BioGRID) [PMID 27229929]; KRT6C (IntAct/BioGRID) [PMID 27229929]; LANCL1 (IntAct) [PMID 30108113]; LARP4B (IntAct) [PMID 30108113].
SMARCB1 interacts with LBX1 (HPRD) [PMID 11078522, 12665591]; LDOC1 (IntAct/BioGRID) [PMID 27229929]; LEFTY2 (HPRD) [PMID 12665591]; LENG8 (IntAct/BioGRID) [PMID 27229929]; LGALS3BP (IntAct) [PMID 30108113]; LIN28A (IntAct) [PMID 34816099]; LMNB1 (BioGRID) [PMID 35831314]; LNX2 (IntAct/BioGRID) [PMID 27229929]; LONP1 (IntAct) [PMID 30108113]; LRRC47 (IntAct) [PMID 30108113]; LRRK2 (IntAct) [PMID 31046837]; LSS (IntAct/BioGRID) [PMID 34591612]; LY96 (IntAct/BioGRID) [PMID 27229929]; LZTS2 (IntAct/BioGRID) [PMID 27229929, 34591612]; MACROH2A1 (IntAct/BioGRID) [PMID 28242625, 30108113]; MAP1LC3B (IntAct/BioGRID) [PMID 21900206]; MAP3K20 (IntAct/BioGRID) [PMID 21900206]; MAPK8IP2 (IntAct/BioGRID) [PMID 21900206]; MBD2 (BioGRID) [PMID 35831314]; MBD3 (BioGRID) [PMID 35831314]; MBIP (IntAct/BioGRID) [PMID 27229929]; MCPH1 (BioGRID) [PMID 19525936]; MDC1 (IntAct/BioGRID) [PMID 29656893]; MECP2 (IntAct/BioGRID/HPRD) [PMID 1569166, 15696166, 32814053]; MED1 (HPRD) [PMID 11780067].
SMARCB1 interacts with MED21 (BioGRID/HPRD) [PMID 9710619, 11780067]; MEN1 (BioGRID) [PMID 35850772]; MESD (IntAct/BioGRID) [PMID 32296183]; MIF4GD (IntAct/BioGRID) [PMID 27229929]; MLLT1 (BioGRID/HPRD) [PMID 12665591, 35831314]; MLLT10 (BioGRID) [PMID 11756182]; MOB1B (IntAct) [PMID 30108113]; MRPL12 (IntAct) [PMID 30108113]; MRPL53 (IntAct/BioGRID) [PMID 32296183]; MRPS12 (IntAct) [PMID 30108113]; MRPS6 (IntAct) [PMID 30108113]; MSN (IntAct) [PMID 30108113]; MTA2 (BioGRID) [PMID 35831314]; MXI1 (IntAct/BioGRID) [PMID 27229929]; MYC (BioGRID/HPRD) [PMID 10319872, 14559996, 35013218]; MYCN (BioGRID) [PMID 35013218]; MYDGF (IntAct) [PMID 30108113]; MYH10 (BioGRID) [PMID 35831314]; MYO5B (IntAct/BioGRID) [PMID 34591612]; MYOD1 (IntAct/BioGRID) [PMID 35140242]; NCK2 (IntAct/BioGRID) [PMID 27229929]; NCOR1 (IntAct/BioGRID/HPRD) [PMID 11013263, 35831314]; NCSTN (BioGRID) [PMID 22939629]; NDUFV2 (IntAct) [PMID 32814053]; NFATC1 (IntAct/BioGRID) [PMID 25609649].
SMARCB1 interacts with NFIB (IntAct/BioGRID) [PMID 35140242]; NMI (BioGRID) [PMID 35831314]; NONO (BioGRID) [PMID 18042045]; NR0B2 (BioGRID) [PMID 15314177]; NR2C2 (BioGRID) [PMID 30463901]; NR3C1 (BioGRID/HPRD) [PMID 10688647, 28611094, 31182584]; NTPCR (IntAct) [PMID 30108113]; NUCKS1 (IntAct/BioGRID) [PMID 30108113, 35271311]; NUDCD1 (IntAct) [PMID 29021621]; NUMA1 (BioGRID) [PMID 35271311]; OSGIN1 (IntAct/BioGRID) [PMID 27229929]; OTX2 (IntAct/BioGRID) [PMID 27229929]; P4HB (IntAct) [PMID 30108113]; PARK7 (IntAct) [PMID 30108113]; PARP1 (DIP/BioGRID) [PMID 20130577, 35271311]; PAX6 (IntAct/BioGRID) [PMID 35140242]; PBRM1 (IntAct/DIP/BioGRID/HPRD) [PMID 11078522, 11780067, 15985610, 20130577, 22140357, 24981860 and 4 more]; PCMT1 (IntAct) [PMID 30108113]; PDCD6 (BioGRID) [PMID 27716508]; PDIA3 (IntAct) [PMID 30108113]; PDIA4 (IntAct) [PMID 30108113]; PDPK1 (IntAct/BioGRID) [PMID 21900206]; PEBP1 (IntAct) [PMID 30108113]; PECAM1 (IntAct) [PMID 32814053]; PFKFB4 (IntAct/BioGRID) [PMID 34591612].
SMARCB1 interacts with PFKL (IntAct) [PMID 30108113]; PFKP (IntAct) [PMID 30108113]; PGD (IntAct) [PMID 30108113]; PHF10 (IntAct/BioGRID) [PMID 22939629, 24981860, 30108113, 31759698, 33961781, 34591612 and 1 more]; PI4KA (IntAct/BioGRID) [PMID 34591612]; PICK1 (IntAct/BioGRID) [PMID 32296183]; PKP1 (IntAct/BioGRID) [PMID 34591612]; PLEKHA4 (BioGRID) [PMID 31091453]; PNMA2 (IntAct) [PMID 30108113]; POLR2A (BioGRID/HPRD) [PMID 8895581, 9710619, 11238380, 35831314]; POLR3A (BioGRID) [PMID 35831314]; PPA1 (IntAct) [PMID 30108113]; PPP1CA (BioGRID) [PMID 12016208]; PPP1CB (BioGRID) [PMID 12016208]; PPP1CC (BioGRID/HPRD) [PMID 12016208]; PPP1R12A (BioGRID) [PMID 35831314]; PPP1R15A (BioGRID/HPRD) [PMID 10490642, 12016208]; PRAMEF2 (BioGRID) [PMID 34593639]; PRKAB2 (IntAct/BioGRID) [PMID 32296183]; PRKCSH (IntAct) [PMID 30108113]; PRMT5 (BioGRID) [PMID 14559996, 35831314]; PSAT1 (IntAct) [PMID 30108113]; PSMB1 (IntAct/BioGRID) [PMID 32296183]; PTBP3 (IntAct) [PMID 22575643]; PTMA (IntAct) [PMID 30108113].
SMARCB1 interacts with QSOX2 (IntAct/BioGRID) [PMID 26496610]; RAE1 (IntAct/BioGRID) [PMID 34591612]; RAF1 (IntAct/BioGRID) [PMID 36244648, 37045861]; RAN (BioGRID) [PMID 11782423, 35271311, 35831314]; RB1 (HPRD) [PMID 11085541]; RB1CC1 (BioGRID) [PMID 20614030, 21637919]; RBBP4 (BioGRID) [PMID 11238380, 35831314]; RBBP5 (BioGRID) [PMID 35831314]; RBBP7 (BioGRID) [PMID 35831314]; RBM14 (IntAct) [PMID 30108113]; RBM15 (IntAct) [PMID 30108113]; RBM25 (BioGRID) [PMID 35831314]; RBPJ (BioGRID) [PMID 36129980]; RCN1 (IntAct) [PMID 30108113]; RCOR1 (BioGRID) [PMID 35831314]; RECQL4 (BioGRID) [PMID 29229926]; RELB (IntAct/DIP/BioGRID/HPRD) [PMID 14743216]; RHOA (IntAct) [PMID 30108113]; RINT1 (IntAct/BioGRID) [PMID 27229929]; RPN1 (BioGRID) [PMID 30178299]; RPS6KA5 (IntAct/BioGRID) [PMID 21900206]; RRP1 (IntAct) [PMID 30108113]; RUNX1 (BioGRID) [PMID 20506188]; RUSC1 (IntAct/BioGRID) [PMID 32296183]; RXRA (IntAct/BioGRID) [PMID 27229929].
SMARCB1 interacts with SAE1 (IntAct) [PMID 30108113]; SAMM50 (IntAct/BioGRID) [PMID 34591612]; SAP18 (IntAct/BioGRID) [PMID 22939629, 30108113, 35831314]; SAP30 (BioGRID) [PMID 35831314]; SAXO1 (IntAct/BioGRID) [PMID 27229929]; SCML2 (BioGRID) [PMID 31043422]; SCO2 (IntAct) [PMID 30108113]; SCYL1 (BioGRID) [PMID 35831314]; SEC13 (IntAct) [PMID 30108113]; SEC16A (IntAct) [PMID 30108113]; SEC61B (BioGRID) [PMID 35271311]; SF3A1 (BioGRID/HPRD) [PMID 11013263, 35831314]; SF3B3 (BioGRID/HPRD) [PMID 11013263, 35831314]; SH3BGRL3 (IntAct/BioGRID) [PMID 34591612]; SIN3A (BioGRID/HPRD) [PMID 11238380, 12453419, 14559996, 15696166, 35831314]; SIN3B (BioGRID) [PMID 14559996]; SLC7A2 (IntAct/BioGRID) [PMID 34591612]; SLIRP (IntAct) [PMID 30108113]; SMARCA2 (IntAct/BioGRID/HPRD) [PMID 8895581, 9710619, 9744861, 11078522, 11238380, 12453419 and 14 more]; SMARCA4 (IntAct/DIP/BioGRID/HPRD) [PMID 8895581, 9128241, 9584200, 9744861, 9845365, 10078207 and 40 more]; SMARCA5 (BioGRID) [PMID 35831314]; SMARCAD1 (BioGRID) [PMID 21549307]; SMARCC1 (IntAct/BioGRID/HPRD) [PMID 8895581, 9584200, 9710619, 9744861, 10078207, 11013263 and 24 more]; SMARCC2 (IntAct/DIP/BioGRID/HPRD) [PMID 8895581, 9710619, 10078207, 11013263, 11078522, 11734557 and 21 more]; SMARCD1 (IntAct/BioGRID/HPRD) [PMID 9710619, 11078522, 11734557, 11780067, 12665591, 12837248 and 13 more].
SMARCB1 interacts with SMARCD2 (IntAct/DIP/BioGRID/HPRD) [PMID 11780067, 12665591, 20130577, 22939629, 24981860, 26344197 and 6 more]; SMARCD3 (IntAct/DIP/BioGRID) [PMID 18765789, 20130577, 22939629, 24981860, 26344197, 30108113 and 2 more]; SMARCE1 (IntAct/DIP/BioGRID/HPRD) [PMID 8895581, 9845365, 11078522, 11734557, 11780067, 12637547 and 18 more]; SMC1A (IntAct) [PMID 30108113]; SMC2 (IntAct) [PMID 30108113]; SMC4 (BioGRID) [PMID 35831314]; SMN1 (IntAct) [PMID 32814053]; SMN2 (IntAct) [PMID 32814053]; SNCA (BioGRID) [PMID 36634849]; SNIP1 (BioGRID) [PMID 35945219]; SNRPD1 (IntAct) [PMID 27229929]; SNW1 (IntAct) [PMID 20467437]; SON (BioGRID) [PMID 22939629]; SOX2 (IntAct/BioGRID) [PMID 21532573, 23667531, 35140242]; SOX9 (IntAct/BioGRID) [PMID 35140242]; SP7 (IntAct/BioGRID) [PMID 35140242]; SPRED1 (IntAct) [PMID 32814053]; SPTAN1 (BioGRID) [PMID 35831314]; SPTBN2 (IntAct/BioGRID) [PMID 34591612]; SQSTM1 (IntAct/BioGRID) [PMID 34591612]; SRC (HPRD) [PMID 12145209]; SRCAP (BioGRID) [PMID 35831314]; SRP9 (IntAct) [PMID 30108113]; SRPK1 (IntAct) [PMID 30108113]; SS18 (IntAct/BioGRID/HPRD) [PMID 11734557, 23540691, 24981860, 26186194, 26344197, 28514442 and 4 more].
SMARCB1 interacts with SS18L1 (IntAct/BioGRID) [PMID 24981860, 31759698]; SS18L2 (BioGRID) [PMID 33961781]; SSRP1 (BioGRID) [PMID 35271311]; SSX1 (HPRD) [PMID 11734557]; SSX2 (BioGRID) [PMID 11734557, 24981860, 26186194, 26344197, 28514442, 33961781 and 1 more]; SSX2B (BioGRID) [PMID 11734557, 24981860, 26186194, 26344197, 28514442, 33961781 and 1 more]; STK11IP (BioGRID) [PMID 24981860]; STOML2 (IntAct) [PMID 30108113]; SUPT16H (IntAct/BioGRID/HPRD) [PMID 12837248, 30108113, 35831314]; SUZ12 (BioGRID) [PMID 27634302]; SYMPK (BioGRID) [PMID 35831314]; TACC2 (BioGRID/HPRD) [PMID 12620397]; TAF1 (HPRD) [PMID 11780067]; TAF1D (IntAct/BioGRID) [PMID 21900206]; TAF6 (BioGRID) [PMID 12453419, 35831314]; TASOR2 (IntAct/BioGRID) [PMID 27229929]; TBCA (IntAct) [PMID 30108113]; TBL1X (BioGRID) [PMID 26344197]; TBL1XR1 (BioGRID) [PMID 26344197, 35831314]; TBXT (IntAct/BioGRID) [PMID 35140242]; TEKT5 (IntAct/BioGRID) [PMID 27229929]; TEX13B (BioGRID) [PMID 33961781]; TFAM (IntAct) [PMID 30108113]; TFAP4 (BioGRID) [PMID 19505873]; TFIP11 (IntAct/BioGRID) [PMID 27229929].
SMARCB1 interacts with TIMM13 (IntAct) [PMID 30108113]; TKT (IntAct) [PMID 30108113]; TLE5 (IntAct/BioGRID) [PMID 27229929, 32296183]; TLX1 (IntAct/BioGRID) [PMID 35140242]; TMTC3 (IntAct) [PMID 30108113]; TNFAIP1 (IntAct/BioGRID) [PMID 27229929]; TNRC6A (IntAct/BioGRID) [PMID 27229929]; TOP1 (BioGRID) [PMID 35271311]; TOP2A (IntAct) [PMID 30108113]; TOP2B (BioGRID/HPRD) [PMID 12837248, 22939629, 35831314]; TOR1A (IntAct) [PMID 32814053]; TP53 (BioGRID/HPRD) [PMID 11950834]; TP53BP1 (IntAct/BioGRID) [PMID 29656893]; TPI1 (IntAct) [PMID 30108113]; TPP2 (IntAct) [PMID 30108113]; TRA2A (BioGRID) [PMID 22939629]; TRIM14 (BioGRID) [PMID 29053956]; TRIM27 (IntAct/BioGRID) [PMID 27229929]; TRIM28 (BioGRID/HPRD) [PMID 11013263, 29955894, 35831314]; TRIM35 (IntAct/BioGRID) [PMID 32296183]; TSC22D4 (IntAct/BioGRID) [PMID 27229929]; TUBB (HPRD) [PMID 11780067]; TWF1 (IntAct/BioGRID) [PMID 34591612]; UBN1 (BioGRID) [PMID 23602572]; UBQLN4 (IntAct/BioGRID/HPRD) [PMID 16169070].
SMARCB1 interacts with UBXN1 (IntAct) [PMID 30108113]; USP5 (BioGRID) [PMID 35831314]; VDR (HPRD) [PMID 12837248]; VIM (IntAct/BioGRID) [PMID 27229929, 32814053]; VTN (BioGRID) [PMID 22939629]; VWA8 (IntAct/BioGRID) [PMID 30108113, 34591612]; WDHD1 (BioGRID) [PMID 35831314]; WDR5 (BioGRID) [PMID 35831314]; WWP2 (BioGRID) [PMID 31048545, 33961781]; XPC (BioGRID) [PMID 19805520]; XPO1 (BioGRID/HPRD) [PMID 11782423]; XPO5 (IntAct/BioGRID) [PMID 34591612]; YAP1 (BioGRID) [PMID 30472188]; YBX3 (IntAct) [PMID 30108113]; YEATS4 (BioGRID/HPRD) [PMID 11756182]; YME1L1 (IntAct/BioGRID) [PMID 30108113, 34591612]; YTHDF3 (IntAct) [PMID 30108113]; YWHAZ (IntAct) [PMID 16959763]; ZC3H11A (IntAct/BioGRID) [PMID 27229929]; ZDHHC17 (IntAct/BioGRID) [PMID 24705354]; ZNF326 (IntAct) [PMID 30108113]; ZNF398 (IntAct/BioGRID) [PMID 27229929]; ZNF688 (IntAct/BioGRID) [PMID 32296183]; ZNF785 (BioGRID) [PMID 32296183]; ZRANB1 (BioGRID) [PMID 35944360].
SMARCB1 is in a complex with ACTB (IntAct/CORUM) [PMID 9843504, 9845365, 10884406, 11073988, 11078522, 11790558 and 9 more]; ACTG1 (CORUM) [PMID 11078522]; ACTL6A (IntAct/CORUM) [PMID 8895581, 9710619, 9843504, 9845365, 10884406, 10943845 and 18 more]; ACTL6B (IntAct/CORUM) [PMID 9843504, 9845365, 10884406, 11073988, 11078522, 11790558 and 6 more]; ARID1A (IntAct/CORUM) [PMID 8895581, 9584200, 9843504, 9845365, 10884406, 10943845 and 16 more]; ARID1B (IntAct/CORUM) [PMID 9843504, 9845365, 10884406, 11073988, 11078522, 11790558 and 7 more]; ARID2 (IntAct/CORUM) [PMID 8895581, 9843504, 9845365, 10884406, 11073988, 11078522 and 8 more]; ARID4B (CORUM) [PMID 11784859]; BANF2 (CORUM) [PMID 17620012]; BAZ1B (CORUM) [PMID 12837248]; BCL7A (IntAct) [PMID 9843504, 9845365, 10884406, 11073988, 11790558, 12620226 and 4 more]; BCL7B (IntAct) [PMID 9843504, 9845365, 10884406, 11073988, 11790558, 12620226 and 4 more]; BCL7C (IntAct) [PMID 9843504, 9845365, 10884406, 11073988, 11790558, 12620226 and 4 more]; BRCA1 (CORUM) [PMID 10943845]; BRD7 (IntAct) [PMID 9843504, 9845365, 10884406, 11073988, 11790558, 12620226 and 4 more]; CARM1 (CORUM) [PMID 14729568]; CCNC (CORUM) [PMID 9710619]; CCNH (CORUM) [PMID 9710619]; CDK8 (CORUM) [PMID 9710619]; CHAF1A (CORUM) [PMID 12837248]; CHD3 (CORUM) [PMID 12453419]; CHD4 (CORUM) [PMID 16217013, 17620012]; CPSF2 (CORUM) [PMID 12453419]; CREBBP (CORUM) [PMID 9584200, 9710619]; DPF1 (IntAct) [PMID 9843504, 9845365, 10884406, 11073988, 11790558, 12620226 and 5 more].
SMARCB1 is in a complex with DPF2 (IntAct/CORUM) [PMID 9843504, 9845365, 10884406, 11073988, 11790558, 12620226 and 5 more]; DPF3 (IntAct) [PMID 9843504, 9845365, 10884406, 11073988, 11790558, 12620226 and 5 more]; DPY30 (CORUM) [PMID 17620012]; DRAP1 (CORUM) [PMID 9710619]; EFTUD2 (CORUM) [PMID 12453419]; EMD (CORUM) [PMID 17620012]; EP300 (CORUM) [PMID 9584200]; ERCC3 (CORUM) [PMID 9710619]; ETS2 (CORUM) [PMID 12637547]; GATAD2B (CORUM) [PMID 16217013]; GTF2B (CORUM) [PMID 9710619]; GTF2E1 (CORUM) [PMID 9710619]; GTF2F1 (CORUM) [PMID 9710619]; GTF2H1 (CORUM) [PMID 9710619]; GTF2H3 (CORUM) [PMID 9710619]; H3C1 (CORUM) [PMID 17620012]; H3C10 (CORUM) [PMID 17620012]; H3C11 (CORUM) [PMID 17620012]; H3C12 (CORUM) [PMID 17620012]; H3C2 (CORUM) [PMID 17620012]; H3C3 (CORUM) [PMID 17620012]; H3C4 (CORUM) [PMID 17620012]; H3C6 (CORUM) [PMID 17620012]; H3C7 (CORUM) [PMID 17620012]; H3C8 (CORUM) [PMID 17620012].
SMARCB1 is in a complex with HDAC1 (CORUM) [PMID 11238380, 11784859, 12453419, 16217013, 17620012]; HDAC2 (CORUM) [PMID 11238380, 11784859, 12453419, 14559996, 16217013]; HDAC3 (CORUM) [PMID 11013263, 17620012]; HNRNPC (CORUM) [PMID 16217013]; ING1 (CORUM) [PMID 11784859]; KAT2B (CORUM) [PMID 9710619]; KDM1A (CORUM) [PMID 12453419]; KMT2A (CORUM) [PMID 12453419]; LMNB1 (CORUM) [PMID 17620012]; MBD2 (CORUM) [PMID 16217013]; MBD3 (CORUM) [PMID 12453419, 16217013]; MED21 (CORUM) [PMID 9710619]; MED4 (CORUM) [PMID 17620012]; MLLT1 (CORUM) [PMID 12665591]; MTA2 (CORUM) [PMID 12453419, 16217013]; NCOR1 (CORUM) [PMID 11013263]; NMI (CORUM) [PMID 17620012]; PBRM1 (IntAct/CORUM) [PMID 8895581, 9843504, 9845365, 10884406, 11073988, 11078522 and 8 more]; PCSK4 (CORUM) [PMID 9710619]; PHF10 (IntAct) [PMID 9843504, 9845365, 10884406, 11073988, 11790558, 12620226 and 5 more]; POLR2A (CORUM) [PMID 9710619]; PRMT5 (CORUM) [PMID 11238380, 14559996]; RAN (CORUM) [PMID 12453419]; RBBP4 (CORUM) [PMID 11238380, 11784859, 12453419, 16217013]; RBBP5 (CORUM) [PMID 12453419].
SMARCB1 is in a complex with RBBP7 (CORUM) [PMID 11784859, 12453419]; RBL1 (CORUM) [PMID 17620012]; RBL2 (CORUM) [PMID 17620012]; RCOR1 (CORUM) [PMID 17620012]; SAP18 (CORUM) [PMID 11784859, 12453419, 17620012]; SAP30 (CORUM) [PMID 11784859, 12453419]; SCYL1 (CORUM) [PMID 14729568]; SF3A1 (CORUM) [PMID 11013263]; SF3B3 (CORUM) [PMID 11013263]; SIN3A (CORUM) [PMID 11238380, 11784859, 12453419, 14559996]; SMARCA2 (IntAct/CORUM) [PMID 8895581, 9710619, 9843504, 9845365, 10884406, 10943845 and 14 more]; SMARCA4 (IntAct/CORUM) [PMID 8895581, 9584200, 9710619, 9843504, 9845365, 10884406 and 21 more]; SMARCA5 (CORUM) [PMID 12453419]; SMARCC1 (IntAct/CORUM) [PMID 8895581, 9584200, 9710619, 9843504, 9845365, 10884406 and 23 more]; SMARCC2 (IntAct/CORUM) [PMID 8895581, 9584200, 9710619, 9843504, 9845365, 10884406 and 23 more]; SMARCD1 (IntAct/CORUM) [PMID 8895581, 9710619, 9843504, 9845365, 10884406, 11073988 and 16 more]; SMARCD2 (IntAct/CORUM) [PMID 9843504, 9845365, 10884406, 10943845, 11073988, 11238380 and 11 more]; SMARCD3 (IntAct/CORUM) [PMID 9843504, 9845365, 10884406, 11073988, 11238380, 11790558 and 6 more]; SMARCE1 (IntAct/CORUM) [PMID 8895581, 9710619, 9843504, 9845365, 10884406, 10943845 and 17 more]; SPTAN1 (CORUM) [PMID 17620012]; SRCAP (CORUM) [PMID 11013263]; SUPT16H (CORUM) [PMID 12837248]; SYMPK (CORUM) [PMID 12453419]; TAF1 (CORUM) [PMID 12453419]; TAF12 (CORUM) [PMID 12453419].
SMARCB1 is in a complex with TAF6 (CORUM) [PMID 12453419]; TAF9 (CORUM) [PMID 12453419]; TBL1XR1 (CORUM) [PMID 17620012]; TBL1Y (CORUM) [PMID 17620012]; TBP (CORUM) [PMID 9710619, 12453419]; TOP2B (CORUM) [PMID 12837248]; TRIM28 (CORUM) [PMID 11013263, 17620012]; VDR (CORUM) [PMID 12837248]; WDR5 (CORUM) [PMID 12453419].